Organism: Rattus norvegicus
Source: Gene Ontology annotations
Aspect: biological process
Evidence codes: IEA electronic annotation; IEP expression pattern; ISO sequence orthology

Genes annotated directly (7):
- Hnf1b (HNF1 homeobox B): acts upstream of or within, ISO
- Lhx1 (LIM homeobox 1): involved in, IEP PMID:9496787
- Pax2 (paired box 2): involved in, ISO
- Pax8 (paired box 8): involved in, IEA; ISO
- Pkd1 (polycystin 1, transient receptor potential channel interacting): involved in, IEA; ISO
- Wnt4 (Wnt family member 4): acts upstream of or within, ISO
- Wnt9b (Wnt family member 9B): acts upstream of or within, ISO

Further genes annotated to more specific terms (97):
- Adamts16 (ADAM metallopeptidase with thrombospondin type 1 motif, 16)
- Agt (angiotensinogen)
- Arg2 (arginase 2)
- Bcl2 (BCL2, apoptosis regulator)
- Bdnf (brain-derived neurotrophic factor)
- Bmp2 (bone morphogenetic protein 2)
- Bmp4 (bone morphogenetic protein 4)
- Bmp7 (bone morphogenetic protein 7)
- Bmper (BMP-binding endothelial regulator)
- Calb1 (calbindin 1)
- Cat (catalase)
- Cd44 (CD44 molecule)
- Cer1 (cerberus 1, DAN family BMP antagonist)
- Cited1 (Cbp/p300 interacting transactivator with ED-rich tail 1)
- Crlf1 (cytokine receptor-like factor 1)
- Ctnnb1 (catenin beta 1)
- Ctnnbip1 (catenin, beta-interacting protein 1)
- Dchs1 (dachsous cadherin-related 1)
- Dchs2 (dachsous cadherin-related 2)
- Dlg1 (discs large MAGUK scaffold protein 1)
- Dspp (dentin sialophosphoprotein)
- Epcam (epithelial cell adhesion molecule)
- Eya1 (EYA transcriptional coactivator and phosphatase 1)
- Fat4 (FAT atypical cadherin 4)
- Fgf1 (fibroblast growth factor 1)
- Fgf2 (fibroblast growth factor 2)
- Fgf8 (fibroblast growth factor 8)
- Fgfr1 (Fibroblast growth factor receptor 1)
- Fgfr2 (fibroblast growth factor receptor 2)
- Fmn1 (formin 1)
- Foxc1 (forkhead box C1)
- Foxc2 (forkhead box C2)
- Foxd1 (forkhead box D1)
- Foxj1 (forkhead box J1)
- Gata3 (GATA binding protein 3)
- Gdf11 (growth differentiation factor 11)
- Gdnf (glial cell derived neurotrophic factor)
- Gli3 (GLI family zinc finger 3)
- Gpc3 (glypican 3)
- Greb1l (GREB1 like retinoic acid receptor coactivator)
- Grem1 (gremlin 1, DAN family BMP antagonist)
- Gzf1 (GDNF-inducible zinc finger protein 1)
- Hes1 (hes family bHLH transcription factor 1)
- Hey1 (hes-related family bHLH transcription factor with YRPW motif 1)
- Hoxa11 (homeobox A11)
- Hoxd11 (homeobox D11)
- Hs2st1 (heparan sulfate 2-O-sulfotransferase 1)
- Hs3st3a1 (heparan sulfate-glucosamine 3-sulfotransferase 3A1)
- Hs3st3b1 (heparan sulfate-glucosamine 3-sulfotransferase 3B1)
- Ilk (integrin-linked kinase)
- Kif26b (kinesin family member 26B)
- Lama5 (laminin subunit alpha 5)
- Lzts2 (leucine zipper tumor suppressor 2)
- Mir216a (microRNA 216a)
- Mir216b (microRNA 216b)
- Mir217 (microRNA 217)
- Myc (MYC proto-oncogene, bHLH transcription factor)
- Nog (noggin)
- Npnt (nephronectin)
- Osr1 (odd-skipped related transcription factor 1)
- Pbx1 (PBX homeobox 1)
- Pgf (placental growth factor)
- Pspn (persephin)
- Ptch1 (patched 1)
- Rara (retinoic acid receptor, alpha)
- Rarb (retinoic acid receptor, beta)
- Ret (ret proto-oncogene)
- Robo2 (roundabout guidance receptor 2)
- Sall1 (spalt-like transcription factor 1)
- Sdc1 (syndecan 1)
- Sdc4 (syndecan 4)
- Sfrp1 (secreted frizzled-related protein 1)
- Shh (sonic hedgehog signaling molecule)
- Sim1 (SIM bHLH transcription factor 1)
- Six1 (SIX homeobox 1)
- Slit2 (slit guidance ligand 2)
- Smad1 (SMAD family member 1)
- Smad2 (SMAD family member 2)
- Smad3 (SMAD family member 3)
- Smad4 (SMAD family member 4)
- Smad5 (SMAD family member 5)
- Smad6 (SMAD family member 6)
- Smad7 (SMAD family member 7)
- Smad9 (SMAD family member 9)
- Sox9 (SRY-box transcription factor 9)
- Spry1 (sprouty RTK signaling antagonist 1)
- Tacstd2 (tumor-associated calcium signal transducer 2)
- Tcf21 (transcription factor 21)
- Tgfb1 (transforming growth factor, beta 1)
- Timeless (timeless circadian regulator)
- Tmem59l (transmembrane protein 59-like)
- Tshz3 (teashirt zinc finger homeobox 3)
- Vcan (versican)
- Wnt1 (Wnt family member 1)
- Wnt11 (Wnt family member 11)
- Wnt6 (Wnt family member 6)
- Wt1 (WT1 transcription factor)

GO term: mesonephric tubule development
The progression of a mesonephric tubule over time, from its initial formation to the mature structure. A mesonephric tubule is an epithelial tube that is part of the mesonephros.
Identifier: GO:0072164
Parent terms: is a tube development; is a mesonephric epithelium development
Child terms with annotated genes: ureteric bud development (100); anterior mesonephric tubule development (1); posterior mesonephric tubule development (2); mesonephric tubule morphogenesis (68); mesonephric duct development (12)
